Organism: Caenorhabditis elegans
Source: Gene Ontology annotations
Aspect: biological process
Evidence codes: IBA biological aspect of ancestor; IEA electronic annotation; IGI genetic interaction; IMP mutant phenotype

Genes annotated directly (12):
- ehbp-1 (EH domain-binding protein 1): involved in, IMP PMID:20573983; IBA
- rab-10 (Ras-related protein Rab-10): involved in, IMP PMID:16394106
- num-1 (Numb-related protein 1;PID domain-containing protein): involved in, IMP PMID:18493060
- sdpn-1 (SH3 domain-containing protein): involved in, IMP PMID:27630264
- alx-1 (Apoptosis-linked gene 2-interacting protein X 1): involved in, IMP PMID:17997305
- fat-3 (Delta(6)-fatty-acid desaturase fat-3;Fatty acid desaturase domain-containing protein): involved in, IMP PMID:18094048
- F26G1.1 (VPS35 endosomal protein sorting factor-like): involved in, IEA; IBA
- vps-50 (Vps54_N domain-containing protein): involved in, IEA; IBA
- maa-1 (ACB domain-containing protein): involved in, IGI with rme-1 PMID:16870706; IMP PMID:16870706
- rme-1 (Dynamin-type G domain-containing protein): involved in, IMP PMID:11389442; IMP PMID:17233914; IBA
- rab-35 (Ras-related protein Rab-35): involved in, IMP PMID:18354496; IBA
- rab-14 (Ras-related protein Rab-14): involved in, IEA

Genes annotated directly: involved in, IBA (16):
ddl-2 vps-51 hgrs-1 vps-54 vps-52 snx-27 M116.5 rfip-1 D2096.11 R08E3.3 ego-2 rabr-1 rab-8 snx-3 rme-4 snx-17

Further genes annotated to more specific terms (1):
- vps-35 (Vacuolar protein sorting-associated protein 35)

GO term: endocytic recycling
The directed movement of membrane-bounded vesicles from endosomes back to the plasma membrane, a trafficking pathway that promotes the recycling of internalized transmembrane proteins.
Identifier: GO:0032456
Synonyms: retrograde transport, endosome to plasma membrane
Parent terms: is a endosomal transport; is a vesicle-mediated transport to the plasma membrane
Child terms with annotated genes: endosome to plasma membrane protein transport (1)
